# innate immune response

Organism: Macaca mulatta
Source: Gene Ontology annotations
Aspect: biological process
Evidence codes: IBA biological aspect of ancestor; IEA electronic annotation; ISS sequence or structural similarity; TAS traceable author statement

Innate immune responses are defense responses mediated by germline encoded components that directly recognize components of potential pathogens.

Genes annotated directly (1):
- DEFB118 (defensin beta 118): involved in, TAS PMID:10588992; IEA; IBA; ISS

Genes annotated directly: involved in, IBA (96):
F7EGV7 WFDC11 LOC574310 TRIM22 TRIM13 SIRAL1 TRIM6 TRIM40 ANKHD1 RNF39 TRIM55 TRIM15 TRIM62 CD109 PML LOC693602 DEFA6 TRIM68 LOC721718 LY86 F7H1L5 LOC723314 MYD88 SIRAL2 TRIM77
TRIML1 WFDC12 TRIM38 WFDC5 TRAF6 TRIM27 TRIM54 A0A1D5QQV7 P82319 LOC718749 TRIM58 TRIM21 TRIML2 P82320 WFDC13 TRIM65 LOC705507 TRIM41 TRIM10 P60031 FCER1G REL DEFA4 TRIM69 TRIM50
LOC693908 LOC106993426 TRIM60 CRP CLEC7A BSPRY PI3 LOC714514 ECSIT LOC721200 RELB WFDC9 TRIM7 DEFA1 TRIM17 RTD1C TRIM63 RELA TRIM5 LOC703832 A0A5F7ZH18 DEFB115 WFDC2 C5 P60032
SHFL TRIM39 RTD1A WFDC10B WFDC10A RFPL4A TRIM44 TRIM56 LOC697876 TRIM35 MEFV C3 A0A5F7ZAL9 ANG RFPL1 PPP1R14B LOC693283 TRIM4 LOC106995677 RTD1B TRIM59

Genes annotated directly: involved in, IBA; IEA (30):
ADAM15 ALPK1 ANKRD17 APCS BPI BPIFA1 BST2 CAMP CLEC5A CYBC1 DEFB121 DEFB122 DEFB135 F7EN98 IFNL1 IFNL3 ISG15 LOC106994757 LOC696117 MALT1 PTX3 RARRES2 RIPK2 RNASE6 RNASE7
SLPI STING1 TIFA TRIM28 UBA7

Genes annotated directly: involved in, IEA (72):
KRT16, TICAM1, NLRC5, MAVS, NLRP1, LOC707363, TLR3, RIGI, LOC114675439, A0A5F8ADS5, RAB2B, APOBEC3G, TBK1, MBL2, PIK3CD, INAVA, LOC693962, LCN2, TLR7, HERC5, TRIM32, PYCARD, PJA2, DEFB4, VNN1,
BCL10, DEFB114, TRAF3, BPIFC, CLEC6A, IRF5, IFI27, DEFB108B, TTC4, PLD3, DEFB128, C2, LOC694235, LOC114680397, POLR3A, LOC114675435, PLD4, CYBB, IFI6, JCHAIN, LOC114676064, OTULIN, RNASET2, SYK, DEFB116,
LOC100423381, SKP2, PIK3CB, DEFB132, IRF7, DEFB134, UBE2L6, TRIM14, TLR9, DEFB1, NQO1, LY96, MASP1, IFNB1, DDX3X, CYLD, NOD2, LOC114680396, TLR4, PGLYRP1, LOC106999672, USP10

Genes annotated directly: involved in, IEA; IBA (5):
CYBA, LBP, IRAK1, MFHAS1, DEFB123

Further genes annotated to more specific terms (220):
A0A1D5RHF9, A0A5F7Z919, AIF1, AKAP1, ALLC, APOA4, AQP4, BPIFB1, C6, C7, C8A, C8B, C8G, C9, CALCOCO2, CAMK2A, CARD9, CCL5, CD2, CD200, CD226, CD244, CD58, CD74, CEBPG,
CFB, CFD, CFH, CFP, CGAS, CH25H, CIITA, CLEC4A, CLEC4C, CLEC4D, CLEC4E, CLPB, COLEC10, COLEC11, CORO1A, CR1, CR2, CX3CR1, CXCL10, CXCL16, CYP27B1, DAPK1, DEFB136, DHX15, DHX16,
DHX35, DHX38, DHX58, DUOX1, DUS2, EIF2AK2, EPRS1, EPX, F6S178, F6Z8S4, F6ZD87, F6ZD94, FAU, FCGR3, FCN2, FCN3, GAPDH, GCH1, GRB2, GSN, GZMB, GZMK, H2BC10, H2BC11, H2BC12,
H2BC14, H2BC15, H2BC17, H2BC18, H2BC26, H2BC5, H2BC9, H9H333, HCST, HDAC6, IFIH1, IFIT1, IFIT2, IFIT3, IFIT5, IFNA10, IFNA13, IFNAR1, IFNAR2, IFNG, IFNGR1, IFNGR2, IFNK, IKBKE, IL12RB1,
IL23R, IL33, IRF1, IRF3, IRF8, JAK1, JAK2, JAK3, KAT2A, KCNH7, KIF5B, KLRC1, KLRC2, KLRD1, KLRK1, KRT1, KYNU, LOC100425237, LOC106995851, LOC106998081, LOC107000809, LOC114669853, LOC694076, LOC694135, LOC694341,
LOC694466, LOC694600, LOC694631, LOC697687, LOC701715, LOC709755, LOC710487, LOC710568, LOC710751, LOC711329, LOC712405, LOC714001, LOC714190, LOC720763, LRRC15, LTF, LYST, MASP2, MBL1, MID2, MORC3, MX1, MYO1F, NCK1, NECTIN2,
NFKB1, NKG7, NLRP6, NMB, NMBR, NUB1, NXPE3, OAS1, OAS2, OAS3, OASL, OTUD4, PBLD, PDE12, PHB1, PHB2, PIK3R1, PLA2G1B, PLCG2, PLEKHM2, PVR, RASGRP4, RNASE3, RNF135, RPS6KB1,
SENP7, SERINC3, SERINC5, SETD2, SFTPA1, SFTPD, SHMT2, SIN3A, SLC15A2, SLC22A5, SLC26A6, SMARCA5, SMPD1, SNCA, SNX3, SP100, STAT1, STAT2, SYNCRIP, TFEB, TLR2, TLR6, TMEFF1, TNF, TP53,
TRAF3IP3, TRIM11, TRIM25, TRIM26, TRIM8, TYK2, UAP1, UBD, UBE2N, UBL7, UMOD, USP18, USP20, USP44, USP7, VAMP7, VAV1, WNT5A, ZBP1, ZDHHC1

Identifier: GO:0045087
Synonyms: innate immunity; nonspecific immune response
Parent terms: is a immune response; is a defense response to symbiont
Child terms with annotated genes: complement activation, lectin pathway (14); innate immune response in mucosa (23); natural killer cell mediated immunity (33); natural killer cell activation involved in immune response (15); complement activation, alternative pathway (6); response to type I interferon (43); response to type II interferon (50); response to type III interferon (4); host-mediated suppression of symbiont invasion (20); antifungal innate immune response (16); antibacterial innate immune response (12); antiviral innate immune response (83); complement activation, GZMK pathway (9)
